# vacuolar membrane

Organism: Xenopus tropicalis
Source: Gene Ontology annotations
Aspect: cellular component
Evidence codes: IBA biological aspect of ancestor; IEA electronic annotation

The lipid bilayer surrounding the vacuole and separating its contents from the cytoplasm of the cell.

Genes annotated directly: located in, IEA (7):
vmp1, LOC100496743, abcc6, XB5937757, tmem138, atp6v0c, LOC100493583

Genes annotated directly: is active in, IBA (10):
- atp6v1e1 (ATPase, H+ transporting, lysosomal 31kDa, V1 subunit E1)
- atp6v1a (ATPase H+ transporting V1 subunit A)
- wdr59 (WD repeat domain 59)
- slc36a4 (solute carrier family 36 (proton/amino acid symporter), member 4)
- slc32a1 (solute carrier family 32 member 1)
- atp6v1al (ATPase, H+ transporting, lysosomal 70kDa, V1 subunit A like)
- slc36a1 (solute carrier family 36 (proton/amino acid symporter), member 1)
- nprl2 (NPR2 like, GATOR1 complex subunit)
- vps41 (VPS41, HOPS complex subunit)
- wdr24 (WD repeat domain 24)

Further genes annotated to more specific terms (192):
vps11, lmbrd1, atp6v1b2, slc66a1l, jmy, slc12a9, rnf167, rab7a, litaf, ctns, gpr143, flcn, lamtor4, tmem45b, atp6ap2, slc2a6, clcn3, slc37a3, atp6v1b1, bri3, tmem59, LOC101730868, slc11a1, MGC69309, borcs5,
gaa, lrrc8c, LOC100498592, map1lc3a, tecpr1, glmp, map1lc3c, mtor, vps39, mios, rnf13, arl8a, tpcn2, abcb6, slc30a2, bloc1s1, lamtor3l, acp2, vps16, slc30a4, vopp1, clcn5, bloc1s2, slc15a4, slc49a4,
atp6v1h, ap5m1, mfsd8, lrrc8d, mreg, trim23, gabarapl2, borcs8, p2rx4, LOC100496229, gpr137c, tmem79, mrpl47, atp6v1c2, plekhm2, slc46a3, gpr137b, atp6v1g1, kics2, clcn6, atg9a, mhc2-daa, sec13, slc39a14, lamp1,
tm6sf1, tmem150b, laptm4a, atp6v0d2, mfsd1, vps33a, tmem192, rab39b, atg12, clcn7, atg16l1, rragc, tmem44, spag9, tspan1, cln3, laptm4b, atp6v1g2, vamp7, LOC100485343, syt7, litafd, sppl2a, pip4p1, hps6,
lamtor2, marchf8, XB5903316, LOC108645255, calcoco2, sppl2b, cd63, lrrc8e, kcnk6, atp6v0e2, XB5947741, rnf152, sar1b, lamtor5, slc38a7, rheb, atp13a2, sting1, tmem9b, tbc1d7, atp6v1g3, neu1, fnip1, slc30a3, rubcnl,
sar1a, arl10b, slc17a5, gabarap, cd68, lamtor1, mhc2-dab, dram1, pip4p2, arl8b, spns1, atp6v0e1, tsc2, snap29, lamp2, tex264, slc11a2, kxd1, gabarapl1, plekhm1, tcirg1, rab24, atp6v0a4, tmem106b, cdip1,
mapkap1, tm9sf1, atp6v0d1, lamp5, rab30, map1lc3b, mcoln1, atp6v0a2, borcs7, sort1, seh1l, cln5, atp6v1c1, fnip2, scarb2, slc48a1, lrrc8a, marchf2, abca2, mlst8, atp6v0a1, hps4, mcoln3, vps33b, clcn4,
slc66a1, lamp3, rab12, slc38a9, slc17a9, LOC105948244, tpcn1, vps18, abcb9, mhc2-dma, marchf1, tab2, vac14, rragd, mhc2-dcb, m6pr, abhd6

Identifier: GO:0005774
Parent terms: is a bounding membrane of organelle; part of vacuole
Child terms with annotated genes: autophagosome membrane (24); vacuolar proton-transporting V-type ATPase complex (16); PAS complex (2); Ragulator complex (5); lytic vacuole membrane (157); vacuolar HOPS complex (1)
